microRNA set: Hiv-1
Species: Homo sapiens
Database: miEAA, MNDR precursor

microRNAs (414):
hsa-let-7b, hsa-let-7c, hsa-let-7d, hsa-let-7e, hsa-let-7g, hsa-let-7i, hsa-mir-100, hsa-mir-106a, hsa-mir-106b, hsa-mir-107, hsa-mir-10a, hsa-mir-10b, hsa-mir-1179, hsa-mir-1180, hsa-mir-1181, hsa-mir-1183, hsa-mir-1202, hsa-mir-1207, hsa-mir-122, hsa-mir-1224, hsa-mir-1227, hsa-mir-1228, hsa-mir-1229, hsa-mir-1231, hsa-mir-1234,
hsa-mir-1236, hsa-mir-1245a, hsa-mir-1245b, hsa-mir-1246, hsa-mir-1247, hsa-mir-1249, hsa-mir-1256, hsa-mir-1258, hsa-mir-125a, hsa-mir-126, hsa-mir-1260a, hsa-mir-1266, hsa-mir-127, hsa-mir-1271, hsa-mir-1273c, hsa-mir-1275, hsa-mir-1286, hsa-mir-1287, hsa-mir-1290, hsa-mir-1293, hsa-mir-1296, hsa-mir-1297, hsa-mir-1299, hsa-mir-1301, hsa-mir-1303,
hsa-mir-1305, hsa-mir-130a, hsa-mir-130b, hsa-mir-1322, hsa-mir-1323, hsa-mir-133b, hsa-mir-134, hsa-mir-135b, hsa-mir-136, hsa-mir-137, hsa-mir-139, hsa-mir-140, hsa-mir-141, hsa-mir-142, hsa-mir-143, hsa-mir-144, hsa-mir-145, hsa-mir-1469, hsa-mir-146a, hsa-mir-146b, hsa-mir-1471, hsa-mir-147a, hsa-mir-147b, hsa-mir-148a, hsa-mir-148b,
hsa-mir-149, hsa-mir-150, hsa-mir-151a, hsa-mir-151b, hsa-mir-152, hsa-mir-154, hsa-mir-155, hsa-mir-15a, hsa-mir-15b, hsa-mir-17, hsa-mir-181b-1, hsa-mir-181c, hsa-mir-181d, hsa-mir-1827, hsa-mir-183, hsa-mir-184, hsa-mir-185, hsa-mir-186, hsa-mir-187, hsa-mir-188, hsa-mir-18a, hsa-mir-18b, hsa-mir-1909, hsa-mir-190a, hsa-mir-190b,
hsa-mir-191, hsa-mir-1915, hsa-mir-192, hsa-mir-193a, hsa-mir-193b, hsa-mir-195, hsa-mir-196b, hsa-mir-197, hsa-mir-198, hsa-mir-199b, hsa-mir-19a, hsa-mir-200a, hsa-mir-200b, hsa-mir-200c, hsa-mir-202, hsa-mir-204, hsa-mir-205, hsa-mir-206, hsa-mir-208a, hsa-mir-208b, hsa-mir-20a, hsa-mir-20b, hsa-mir-21, hsa-mir-210, hsa-mir-211,
hsa-mir-2110, hsa-mir-212, hsa-mir-214, hsa-mir-215, hsa-mir-216a, hsa-mir-216b, hsa-mir-217, hsa-mir-22, hsa-mir-221, hsa-mir-222, hsa-mir-223, hsa-mir-224, hsa-mir-2355, hsa-mir-23a, hsa-mir-23b, hsa-mir-25, hsa-mir-26b, hsa-mir-27a, hsa-mir-27b, hsa-mir-28, hsa-mir-2861, hsa-mir-296, hsa-mir-297, hsa-mir-298, hsa-mir-299,
hsa-mir-29a, hsa-mir-29c, hsa-mir-300, hsa-mir-301a, hsa-mir-301b, hsa-mir-302a, hsa-mir-302b, hsa-mir-302c, hsa-mir-302d, hsa-mir-302e, hsa-mir-302f, hsa-mir-30a, hsa-mir-30b, hsa-mir-30d, hsa-mir-30e, hsa-mir-31, hsa-mir-3148, hsa-mir-3151, hsa-mir-3163, hsa-mir-3186, hsa-mir-3196, hsa-mir-32, hsa-mir-320a, hsa-mir-320e, hsa-mir-323a,
hsa-mir-323b, hsa-mir-324, hsa-mir-325, hsa-mir-326, hsa-mir-328, hsa-mir-330, hsa-mir-331, hsa-mir-335, hsa-mir-337, hsa-mir-338, hsa-mir-339, hsa-mir-33a, hsa-mir-33b, hsa-mir-340, hsa-mir-342, hsa-mir-345, hsa-mir-346, hsa-mir-34a, hsa-mir-34b, hsa-mir-34c, hsa-mir-361, hsa-mir-362, hsa-mir-363, hsa-mir-365a, hsa-mir-365b,
hsa-mir-367, hsa-mir-369, hsa-mir-370, hsa-mir-371a, hsa-mir-372, hsa-mir-373, hsa-mir-374a, hsa-mir-374b, hsa-mir-375, hsa-mir-376b, hsa-mir-376c, hsa-mir-377, hsa-mir-378a, hsa-mir-378b, hsa-mir-378c, hsa-mir-378e, hsa-mir-378f, hsa-mir-378g, hsa-mir-378h, hsa-mir-378i, hsa-mir-379, hsa-mir-381, hsa-mir-382, hsa-mir-383, hsa-mir-384,
hsa-mir-3940, hsa-mir-409, hsa-mir-410, hsa-mir-411, hsa-mir-421, hsa-mir-422a, hsa-mir-423, hsa-mir-424, hsa-mir-425, hsa-mir-4257, hsa-mir-429, hsa-mir-4306, hsa-mir-431, hsa-mir-432, hsa-mir-433, hsa-mir-448, hsa-mir-449a, hsa-mir-449b, hsa-mir-449c, hsa-mir-450b, hsa-mir-451a, hsa-mir-451b, hsa-mir-452, hsa-mir-454, hsa-mir-455,
hsa-mir-483, hsa-mir-484, hsa-mir-485, hsa-mir-487a, hsa-mir-487b, hsa-mir-488, hsa-mir-489, hsa-mir-490, hsa-mir-491, hsa-mir-492, hsa-mir-493, hsa-mir-494, hsa-mir-495, hsa-mir-497, hsa-mir-498, hsa-mir-499a, hsa-mir-499b, hsa-mir-500a, hsa-mir-500b, hsa-mir-501, hsa-mir-502, hsa-mir-503, hsa-mir-504, hsa-mir-505, hsa-mir-506,
hsa-mir-507, hsa-mir-508, hsa-mir-510, hsa-mir-511, hsa-mir-513b, hsa-mir-513c, hsa-mir-517a, hsa-mir-517c, hsa-mir-518b, hsa-mir-518c, hsa-mir-518e, hsa-mir-518f, hsa-mir-519b, hsa-mir-519c, hsa-mir-519d, hsa-mir-519e, hsa-mir-520a, hsa-mir-520b, hsa-mir-520c, hsa-mir-520d, hsa-mir-520e, hsa-mir-520f, hsa-mir-520g, hsa-mir-520h, hsa-mir-522,
hsa-mir-523, hsa-mir-524, hsa-mir-525, hsa-mir-526b, hsa-mir-527, hsa-mir-532, hsa-mir-539, hsa-mir-542, hsa-mir-544a, hsa-mir-544b, hsa-mir-545, hsa-mir-548b, hsa-mir-548c, hsa-mir-551a, hsa-mir-552, hsa-mir-557, hsa-mir-561, hsa-mir-564, hsa-mir-567, hsa-mir-569, hsa-mir-570, hsa-mir-571, hsa-mir-572, hsa-mir-574, hsa-mir-575,
hsa-mir-577, hsa-mir-582, hsa-mir-583, hsa-mir-584, hsa-mir-589, hsa-mir-590, hsa-mir-591, hsa-mir-592, hsa-mir-593, hsa-mir-595, hsa-mir-596, hsa-mir-598, hsa-mir-599, hsa-mir-600, hsa-mir-601, hsa-mir-602, hsa-mir-603, hsa-mir-605, hsa-mir-608, hsa-mir-610, hsa-mir-611, hsa-mir-612, hsa-mir-614, hsa-mir-615, hsa-mir-616,
hsa-mir-617, hsa-mir-619, hsa-mir-621, hsa-mir-622, hsa-mir-624, hsa-mir-625, hsa-mir-627, hsa-mir-628, hsa-mir-629, hsa-mir-630, hsa-mir-632, hsa-mir-633, hsa-mir-635, hsa-mir-636, hsa-mir-637, hsa-mir-638, hsa-mir-640, hsa-mir-641, hsa-mir-642a, hsa-mir-642b, hsa-mir-646, hsa-mir-647, hsa-mir-648, hsa-mir-650, hsa-mir-652,
hsa-mir-654, hsa-mir-655, hsa-mir-657, hsa-mir-658, hsa-mir-659, hsa-mir-660, hsa-mir-661, hsa-mir-662, hsa-mir-663a, hsa-mir-663b, hsa-mir-668, hsa-mir-671, hsa-mir-675, hsa-mir-708, hsa-mir-711, hsa-mir-718, hsa-mir-744, hsa-mir-758, hsa-mir-760, hsa-mir-765, hsa-mir-766, hsa-mir-767, hsa-mir-769, hsa-mir-873, hsa-mir-874,
hsa-mir-885, hsa-mir-922, hsa-mir-92b, hsa-mir-93, hsa-mir-933, hsa-mir-935, hsa-mir-938, hsa-mir-942, hsa-mir-944, hsa-mir-95, hsa-mir-96, hsa-mir-98, hsa-mir-99a, hsa-mir-99b
